Disease: pontocerebellar hypoplasia type 12
Species: Mus musculus
Database: Alliance of Genome Resources disease annotations
Description: A pontocerebellar hypoplasia that has material basis in homozygous or compound heterozygous mutation in the COASY gene on chromosome 17q21.2.
Identifier: DOID:0112327
Synonyms: COASY-related pontocerebellar hypoplasia; PCH12
Parent terms: is a autosomal recessive disease; is a pontocerebellar hypoplasia
Evidence codes: IEA electronic annotation

Associated genes (1):
- Coasy (Coenzyme A synthase): implicated via orthology, IEA based on COASY (Hsa)
